right lung lobar bronchus vascular element
Mus musculus, Alliance of Genome Resources curated wild-type expression

Identifier: EMAPA:17667
Parent terms: is a right lung vascular element; is a lobar bronchus vascular element; part of right lung lobar bronchus
Aspect: anatomical structure

Genes expressed here (1):
- Pecam1 (platelet/endothelial cell adhesion molecule 1): (TS20, immunohistochemistry) PMID:8937744
